# chinese

Organism: Homo sapiens
Source: Harmonizome dataset Phosphosite Textmining Biological Term Annotations
Set type: biological term
Association: protein-biological term associations by occurrence of biological term in abstracts of publications describing phosphosite on protein
Measurement: association by text-mining

Denotes the inhabitants of China, a person from there, or their descendants elsewhere. (Experimental Factor Ontology, EFO_0003157)

Genes (112):
- OPRD1 (opioid receptor delta 1)
- GP1BA (glycoprotein Ib platelet subunit alpha)
- KCNQ1 (potassium voltage-gated channel subfamily Q member 1)
- PTPN6 (protein tyrosine phosphatase non-receptor type 6)
- AGTR1 (angiotensin II receptor type 1)
- PLSCR1 (phospholipid scramblase 1)
- VIPR1 (vasoactive intestinal peptide receptor 1)
- PPARA (peroxisome proliferator activated receptor alpha)
- CACNA1C (calcium voltage-gated channel subunit alpha1 C)
- FANCG (FA complementation group G)
- SLC18A2 (solute carrier family 18 member A2)
- AKT1 (AKT serine/threonine kinase 1)
- RPS6 (ribosomal protein S6)
- CYBA (cytochrome b-245 alpha chain)
- MAPK1 (mitogen-activated protein kinase 1)
- EPN1 (epsin 1)
- CAMK2A (calcium/calmodulin dependent protein kinase II alpha)
- ADCY6 (adenylate cyclase 6)
- STAT3 (signal transducer and activator of transcription 3)
- IGFBP1 (insulin like growth factor binding protein 1)
- BAG3 (BAG cochaperone 3)
- BDKRB2 (bradykinin receptor B2)
- IRS1 (insulin receptor substrate 1)
- PDPK1 (3-phosphoinositide dependent protein kinase 1)
- HSPB1 (heat shock protein family B (small) member 1)
- PLEC (plectin)
- EGFR (epidermal growth factor receptor)
- GLP1R (glucagon like peptide 1 receptor)
- KCNQ4 (potassium voltage-gated channel subfamily Q member 4)
- STAT5A (signal transducer and activator of transcription 5A)
- HCRTR1 (hypocretin receptor 1)
- ACACA (acetyl-CoA carboxylase alpha)
- MUC1 (mucin 1, cell surface associated)
- MAPK3 (mitogen-activated protein kinase 3)
- CDH5 (cadherin 5)
- OPRM1 (opioid receptor mu 1)
- ECE1 (endothelin converting enzyme 1)
- ADRA2A (adrenoceptor alpha 2A)
- CUL5 (cullin 5)
- REPS2 (RALBP1 associated Eps domain containing 2)
- TPD52 (tumor protein D52)
- CAMK2B (calcium/calmodulin dependent protein kinase II beta)
- LMTK1 (lemur tail kinase 1)
- CDC6 (cell division cycle 6)
- ELK1 (ETS transcription factor ELK1)
- POLR2A (RNA polymerase II subunit A)
- TRPV1 (transient receptor potential cation channel subfamily V member 1)
- ADRB3 (adrenoceptor beta 3)
- SNCA (synuclein alpha)
- SHC1 (SHC adaptor protein 1)
- PRKAA1 (protein kinase AMP-activated catalytic subunit alpha 1)
- KCNMB4 (potassium calcium-activated channel subfamily M regulatory beta subunit 4)
- INSR (insulin receptor)
- PTK2 (protein tyrosine kinase 2)
- OSBP (oxysterol binding protein)
- NTRK2 (neurotrophic receptor tyrosine kinase 2)
- SRC (SRC proto-oncogene, non-receptor tyrosine kinase)
- SSTR2 (somatostatin receptor 2)
- ATXN1 (ataxin 1)
- ITPR1 (inositol 1,4,5-trisphosphate receptor type 1)
- KCNE1 (potassium voltage-gated channel subfamily E regulatory subunit 1)
- JAK2 (Janus kinase 2)
- CERT1 (ceramide transporter 1)
- GHR (growth hormone receptor)
- DRD1 (dopamine receptor D1)
- SIRPA (signal regulatory protein alpha)
- ATP7A (ATPase copper transporting alpha)
- AMPH (amphiphysin)
- IL1R1 (interleukin 1 receptor type 1)
- KCNK3 (potassium two pore domain channel subfamily K member 3)
- PLIN1 (perilipin 1)
- ADRB2 (adrenoceptor beta 2)
- DES (desmin)
- NUCLEOLIN (nucleolin multifunctional protein)
- PTPN11 (protein tyrosine phosphatase non-receptor type 11)
- PDCL (phosducin like)
- JAK1 (Janus kinase 1)
- CRYAB (crystallin alpha B)
- ADORA2A (adenosine A2a receptor)
- CNR2 (cannabinoid receptor 2)
- TAGLN (transgelin)
- ITGB3 (integrin subunit beta 3)
- HRH1 (histamine receptor H1)
- NR3C1 (nuclear receptor subfamily 3 group C member 1)
- RELA (RELA proto-oncogene, NF-kB subunit)
- HMGN1 (high mobility group nucleosome binding domain 1)
- CCKAR (cholecystokinin A receptor)
- SELP (selectin P)
- NDUFA1 (NADH:ubiquinone oxidoreductase subunit A1)
- ACE (angiotensin I converting enzyme)
- PLCG1 (phospholipase C gamma 1)
- H3C1 (H3 clustered histone 1)
- CREB1 (cAMP responsive element binding protein 1)
- GP1BB (glycoprotein Ib platelet subunit beta)
- PLA2G4A (phospholipase A2 group IVA)
- MAPT (microtubule associated protein tau)
- GNA13 (G protein subunit alpha 13)
- ITPKA (inositol-trisphosphate 3-kinase A)
- PPP1R3A (protein phosphatase 1 regulatory subunit 3A)
- PDGFRB (platelet derived growth factor receptor beta)
- NOS3 (nitric oxide synthase 3)
- HSP90AB1 (heat shock protein 90 alpha family class B member 1)
- NOS1 (nitric oxide synthase 1)
- TFRC (transferrin receptor)
- NPY1R (neuropeptide Y receptor Y1)
- CALM1 (calmodulin 1)
- PLN (phospholamban)
- H2AX (H2A.X variant histone)
- ERCC3 (ERCC excision repair 3, TFIIH core complex helicase subunit)
- CALD1 (caldesmon 1)
- PLD1 (phospholipase D1)
- OPRK1 (opioid receptor kappa 1)
